Compound: allopurinol
Species: Homo sapiens
Database: DSigDB
Evidence: ChEMBL activity

Targets (5):
- CYP1A2 (cytochrome P450 family 1 subfamily A member 2)
- CYP2C19 (cytochrome P450 family 2 subfamily C member 19)
- CYP2C9 (cytochrome P450 family 2 subfamily C member 9)
- CYP2D6 (cytochrome P450 family 2 subfamily D member 6 (gene/pseudogene))
- CYP3A4 (cytochrome P450 family 3 subfamily A member 4)
